# CREB3 (cAMP responsive element binding protein 3)

Organism: Homo sapiens
Source: ChEA3, Enrichr query co-occurrence library
Content: the 300 genes that most often appear with the factor in gene lists submitted for enrichment analysis

Co-occurring genes (298):
NCOA3, BHLHE40, PRNP, DNPEP, ITM2C, JUN, CDKN1A, EGR1, KLF6, TNFRSF12A, ANXA2, PXDN, TRAF3, CSTB, JUNB, FOS, ARF4, DDOST, HOOK2, PKN1, LGALS1, ATF3, MRPS7, NFKBIA, DDR2,
S100A10, RHOC, MRPS12, CTDSP2, ANXA5, SQSTM1, POLR1G, DUSP12, LMNA, STAT3, CD63, PRKCSH, XBP1P1, SDC4, DDIT3, CEBPB, GADD45B, SLC38A1, CCND1, SMIM29, STAT1, MLF2, CSRP1, SPARC, MVP,
HSPA5, ATF4, MYC, NEURL1, FLNB, RABAC1, S100A6, IRF1, ANXA1, EPRS1, MT2A, CLIC1, NAPSA, SERPINB8, ID3, MTCH1, RHOB, SGK1, ZYX, CCN2, CALR, P4HB, TPM1, ID2, CAPN2,
FOSL2, ATP1B1, GRN, LRIG1, HSPB1, DDIT4, GSN, SLC3A2, TIMP1, TAGLN2, TLN1, PDPK1, MRPL41, SH3BGRL3, ID1, TGM2, VIM, DPYSL2, CITED2, HIF1A, BCL2L1, B2M, DLEC1, AURKB, PPP1R15A,
CD151, EIF1, IER3, AHNAK, APP, CTSB, CD9, ZFP36, H1-2, LGALS3, LITAF, KLF4, ACTB, SERPINE1, CD44, CCN1, TIMP3, RRAS, GDF15, TNFRSF1A, ADM, HSPA8, DUSP6, MYH9, KRT18,
ANXA3, FANCA, TXNIP, GNPDA1, HERPUD1, MYL6, GPX4, NDRG1, BTG2, JUND, CTSD, ATP6V0D1, ARPC1B, EPAS1, ENO1, PLAUR, TUBB2A, S100A11, CNTN1, GADD45G, CNN2, ISG15, TMED3, UPP1, NINJ1,
LY6E, HBEGF, PSMA7, NFKB2, GADD45A, ALDOA, NFIL3, CLU, TUBA1A, ACTN1, RELA, NFE2L2, PLD3, BAG3, TPM4, PLK2, SMAD3, TMBIM1, LASP1, MAFF, THBS1, CFL1, TIMP2, PSMD8, PPIB,
ENC1, ICAM1, CKAP4, SOAT2, ETS2, NPPC, HOOK1, SERPINH1, ACTG1, TUBB6, FN1, SEC61A1, CD81, PKM, SSR4, PLIN3, CLIC4, FSCN1, DUSP5, FLOT1, EHD1, MYADM, ILK, MANF, NEDD9,
ATP6V0B, NUPR1, IRF7, FLNA, KLF10, S100A13, TSC22D1, CSRNP1, BLVRB, IFITM3, ETS1, BTG1, TMED9, VEGFA, EMP1, NAGK, CELSR1, CST3, GABARAP, TMSB10, MAP1LC3B, GATD3, UBC, SLC18A1, TGFBI,
TINAGL1, EMP3, GABARAPL1, PGF, ANXA6, NR4A1, FHL2, MAGED2, GLRX, ACTA2, VCP, POLR1B, CRYAB, TUBB4B, PSMC3, HYOU1, GPX1, FADS1, ITGAV, LRP10, ITGB5, TAGLN, TNFAIP3, FTH1, SOCS3,
SSR2, SARS2, ACADVL, LGALS3BP, SLC25A21, IER5, GLIPR2, ATOX1, CEBPD, S100A4, HMOX1, JUP, CD82, TPI1, SOCS2, PMAIP1, EFNA2, TUBA4A, CAPG, GAPDH, LDHA, CREM, SLC2A1, NOTCH1, GRINA,
CIRBP, CLTB, RGS2, ALCAM, CFLAR, SHC1, SDCBP, CXCL10, SARAF, IER2, MRTFA, HSP90AA1, CKB, MYL12A, NIBAN2, CTSA, DCTN3, HSP90B1, PHLDA1, DUSP3, ARHGDIA, ZFP36L1, BCL6
